cell cycle DNA replication
Xenopus laevis, Gene Ontology annotations

The DNA-dependent DNA replication that takes place as part of the cell cycle.

Identifier: GO:0044786
Parent terms: is a DNA-templated DNA replication; is a cell cycle process
Child terms with annotated genes: nuclear DNA replication (12); cell cycle DNA replication initiation (1); cell cycle DNA replication maintenance of fidelity (2)
Aspect: biological process
Evidence codes: IDA direct assay; ISS sequence or structural similarity

Genes annotated directly (8):
- mcm2.L (minichromosome maintenance complex component 2 L homeolog): acts upstream of or within, IDA PMID:16369567
- mcm3.L (minichromosome maintenance complex component 3 L homeolog): acts upstream of or within, IDA PMID:16369567
- mcm4.L (minichromosome maintenance complex component 4 L homeolog): acts upstream of or within, IDA PMID:16369567
- mcm4.S (minichromosome maintenance complex component 4 S homeolog): acts upstream of or within, ISS
- mcm5.L (minichromosome maintenance complex component 5 L homeolog): acts upstream of or within, IDA PMID:16369567
- mcm5.S (minichromosome maintenance complex component 5 S homeolog): acts upstream of or within, ISS
- mcm6.2.L (minichromosome maintenance complex component 6 gene 2 L homeolog): acts upstream of or within, IDA PMID:16369567
- mcm7.S (minichromosome maintenance complex component 7 S homeolog): acts upstream of or within, IDA PMID:16369567

Further genes annotated to more specific terms (7):
cdt1.L, cdt1.S, mcm6.S, pola1.S, rad51.L, rad51.S, topbp1.L
